MYC (Homo sapiens): relations recorded in curated interaction databases (part 3 of 6)

MYC interacts with HELLS (IntAct/BioGRID) [PMID 17314511, 17353931, 30415952]; HELZ (BioGRID) [PMID 21150319]; HELZ2 (BioGRID) [PMID 34761308]; HERC2 (BIND/BioGRID) [PMID 12808131, 29467282]; HERC5 (BioGRID) [PMID 34147029]; HERPUD1 (BIND) [PMID 15856024]; HEXIM1 (BioGRID) [PMID 36424410]; HEY1 (BIND) [PMID 15856024]; HGF (BioGRID) [PMID 28205554, 35013218]; HIF1A (BioGRID) [PMID 15071503, 28205554]; HIGD1A (IntAct/BioGRID) [PMID 17314511]; HINT1 (BioGRID) [PMID 35013218]; HIP1R (BioGRID) [PMID 29467282]; HIRA (IntAct/BioGRID) [PMID 21150319, 23602572, 29467282]; HJURP (IntAct) [PMID 35044719]; HK1 (IntAct/BioGRID) [PMID 21150319, 29467282]; HK2 (BioGRID) [PMID 29467282]; HLA-A (BIND/BioGRID) [PMID 15856024, 35013218]; HLA-F (BIND) [PMID 12808131]; HLTF (BioGRID) [PMID 29467282, 36424410]; HMG20A (BIND/BioGRID) [PMID 12808131, 35013218]; HMGA1 (BioGRID) [PMID 29467282, 35013218]; HMGA2 (BioGRID) [PMID 29467282, 35013218]; HMGB1 (BioGRID) [PMID 35013218]; HMGB2 (BioGRID) [PMID 35013218].
MYC interacts with HMGN2 (BioGRID) [PMID 30415952]; HMMR (BIND) [PMID 12808131]; HMOX2 (BioGRID) [PMID 36424410]; HMX3 (BioGRID) [PMID 35013218]; HNRNPA0 (IntAct/BioGRID) [PMID 17314511, 29467282, 30415952, 35013218, 36424410]; HNRNPA1 (BIND/BioGRID) [PMID 12808131, 29467282, 35013218, 36424410]; HNRNPA1L2 (BioGRID) [PMID 35013218]; HNRNPA2B1 (BIND/BioGRID) [PMID 12808131, 29467282, 35013218, 36424410]; HNRNPA3 (BioGRID) [PMID 29467282, 35013218, 36424410]; HNRNPAB (BioGRID) [PMID 29467282, 30415952, 35013218, 36424410]; HNRNPC (IntAct/BioGRID) [PMID 17353931, 21150319, 29467282, 30415952, 35013218, 36424410]; HNRNPD (BioGRID) [PMID 23603392, 29467282, 35013218, 36424410]; HNRNPDL (BioGRID) [PMID 29467282, 35013218, 36424410]; HNRNPF (IntAct/BioGRID) [PMID 17314511, 29467282, 35013218, 36424410]; HNRNPH1 (BioGRID) [PMID 29467282, 35013218, 36424410]; HNRNPH2 (BioGRID) [PMID 29467282, 35013218, 36424410]; HNRNPH3 (BioGRID) [PMID 29467282, 35013218, 36424410]; HNRNPK (IntAct/BioGRID) [PMID 17314511, 29467282, 35013218, 36424410]; HNRNPL (BioGRID) [PMID 29467282, 35013218, 36424410]; HNRNPM (BioGRID) [PMID 29467282, 30415952, 35013218, 36424410]; HNRNPR (BioGRID) [PMID 29467282, 35013218, 36424410]; HNRNPU (BioGRID) [PMID 19578763, 29467282, 35013218, 36424410]; HNRNPUL1 (BIND/BioGRID) [PMID 12808131, 29467282, 35013218, 36424410]; HNRNPUL2 (BioGRID) [PMID 29467282, 35013218]; HNRNPUL2-BSCL2 (BioGRID) [PMID 36424410].
MYC interacts with HOOK2 (BIND) [PMID 12808131]; HOXA10 (IntAct) [PMID 21150319]; HOXA3 (BioGRID) [PMID 36424410]; HOXB5 (IntAct) [PMID 21150319]; HOXB8 (BioGRID) [PMID 35013218]; HOXC10 (BIND) [PMID 12857727]; HOXC8 (BIND) [PMID 12857727]; HP1BP3 (BioGRID) [PMID 35013218]; HPRT1 (BioGRID) [PMID 35013218]; HRG (BioGRID) [PMID 35013218]; HRNR (BioGRID) [PMID 35013218]; HS3ST2 (BIND) [PMID 12808131]; HS6ST3 (BIND) [PMID 15944709]; HSD17B10 (BioGRID) [PMID 36424410]; HSD17B4 (IntAct) [PMID 21150319]; HSF2BP (BIND) [PMID 12808131]; HSP90AA1 (BioGRID/HPRD) [PMID 12644583, 28914785, 29467282, 35013218, 36424410]; HSP90AB1 (BioGRID) [PMID 29467282, 35013218, 36424410]; HSP90AB2P (BioGRID) [PMID 29467282, 36424410]; HSP90B1 (BIND/BioGRID) [PMID 12808131, 29467282, 35013218, 36424410]; HSPA14 (BIND) [PMID 12808131]; HSPA1A (IntAct/BioGRID) [PMID 21150319, 35013218, 36424410]; HSPA1B (IntAct/BioGRID) [PMID 21150319, 35013218, 36424410]; HSPA1L (BioGRID) [PMID 29467282]; HSPA2 (BioGRID) [PMID 35013218].
MYC interacts with HSPA4 (BioGRID) [PMID 29467282, 35013218, 36424410]; HSPA4L (BioGRID) [PMID 35013218]; HSPA5 (BioGRID) [PMID 29467282, 35013218, 36424410]; HSPA6 (BioGRID) [PMID 29467282, 36424410]; HSPA7 (BioGRID) [PMID 21150319, 35013218, 36424410]; HSPA8 (IntAct/BioGRID) [PMID 21150319, 29467282, 35013218, 36424410]; HSPA9 (BIND/BioGRID) [PMID 12808131, 29467282, 35013218, 36424410]; HSPB1 (IntAct/BioGRID) [PMID 17314511, 21150319, 29467282, 35013218, 36424410]; HSPB8 (BioGRID) [PMID 29467282]; HSPD1 (IntAct/BioGRID) [PMID 17314511, 29467282, 35013218, 36424410]; HSPE1 (BIND/BioGRID) [PMID 12808131, 35013218, 36424410]; HSPH1 (IntAct/BioGRID) [PMID 17314511, 26887051, 29467282, 35013218, 36424410, 36708875]; HTR1B (BIND) [PMID 12808131]; HUWE1 (IntAct/BioGRID) [PMID 16269333, 17314511, 18488021, 26279298, 29467282, 31677785 and 3 more]; IARS1 (BioGRID) [PMID 29467282]; ICA1 (IntAct) [PMID 20195357]; ID1 (BioGRID) [PMID 35013218, 36424410]; IDH3A (IntAct/BioGRID) [PMID 17314511]; IDH3B (BIND/IntAct/BioGRID) [PMID 12808131, 17314511, 29467282, 36424410]; IDH3G (IntAct/BioGRID) [PMID 17314511]; IER2 (BIND) [PMID 12808131]; IER5 (BIND) [PMID 12808131]; IFI16 (BioGRID) [PMID 29467282, 35013218]; IFI30 (BIND) [PMID 12808131]; IFI35 (BIND) [PMID 15380516].
MYC interacts with IFNAR1 (BIND) [PMID 12808131]; IFNGR1 (BIND) [PMID 12808131]; IGBP1 (BIND) [PMID 12808131]; IGF2 (BIND) [PMID 15856024]; IGF2-AS (BIND) [PMID 15856024]; IGF2BP1 (IntAct/BioGRID) [PMID 17314511, 35013218]; IGF2BP2 (IntAct/BioGRID) [PMID 17314511, 21150319, 29467282, 35013218]; IGF2BP3 (IntAct/BioGRID) [PMID 21150319, 35013218]; IGFBP1 (BIND) [PMID 12808131]; IGFBP2 (BIND) [PMID 15780936]; IGFBP3 (BioGRID) [PMID 35013218]; IGFBP6 (BIND) [PMID 12857727]; IGHV3-64D (BioGRID) [PMID 35013218]; IGKV4-1 (BioGRID) [PMID 35013218]; IK (IntAct/BioGRID) [PMID 21150319, 29467282, 30415952, 35013218, 36424410]; IKBKB (BioGRID) [PMID 33461590]; IKBKG (IntAct/BioGRID) [PMID 20970423]; IKZF2 (IntAct) [PMID 21150319]; IL15 (BIND) [PMID 12808131]; IL16 (IntAct) [PMID 21150319]; IL17C (BIND) [PMID 12808131]; IL18 (BioGRID) [PMID 29467282]; IL1B (BIND/IntAct) [PMID 15780936, 21150319]; IL3 (BIND) [PMID 15944709]; IL36G (BioGRID) [PMID 29467282].
MYC interacts with IL4 (BIND) [PMID 15944709]; IL4R (IntAct) [PMID 21150319]; IL5 (BIND) [PMID 15944709]; IL9 (BIND) [PMID 15944709]; ILF2 (BioGRID) [PMID 29467282, 30415952, 35013218, 36424410]; ILF3 (BioGRID) [PMID 29467282, 32140074, 35013218, 36424410]; ILK (BIND/BioGRID) [PMID 12808131, 29467282]; ILVBL (IntAct/BioGRID) [PMID 17314511]; IMMT (IntAct/BioGRID) [PMID 21150319, 29467282]; IMP3 (BioGRID) [PMID 36424410]; IMP4 (BioGRID) [PMID 36424410]; IMPA2 (BioGRID) [PMID 32140074]; IMPDH2 (BioGRID) [PMID 29467282, 35013218, 36424410]; INA (BioGRID) [PMID 35013218]; INCENP (BioGRID) [PMID 29467282, 36424410]; INF2 (BioGRID) [PMID 29467282]; ING1 (BIND) [PMID 12808131, 15944709]; ING3 (IntAct/BioGRID) [PMID 30415952, 35140242]; ING4 (BioGRID) [PMID 23603392]; INIP (BioGRID) [PMID 35013218]; INSM1 (IntAct) [PMID 21150319]; INTS11 (BioGRID) [PMID 29467282]; IPO11 (IntAct) [PMID 17353931]; IPO13 (IntAct/BioGRID) [PMID 17314511]; IPO4 (IntAct/BioGRID) [PMID 17314511, 17353931, 29467282, 36424410].
MYC interacts with IPO5 (BioGRID) [PMID 30415952, 35013218]; IPO7 (IntAct/BioGRID) [PMID 17314511, 29467282]; IPO8 (BIND) [PMID 12857727]; IPO9 (IntAct/BioGRID) [PMID 17314511, 17353931, 29467282]; IQCE (IntAct) [PMID 21150319]; IQGAP1 (IntAct/BioGRID) [PMID 17353931, 29467282, 35013218, 36424410]; IQGAP2 (IntAct/BioGRID) [PMID 17314511, 17353931]; IQGAP3 (IntAct/BioGRID) [PMID 17314511]; IQSEC1 (BioGRID) [PMID 29467282]; IRAK1 (IntAct/BioGRID) [PMID 17314511]; IRF1 (BIND) [PMID 15944709]; IRF2BP2 (BioGRID) [PMID 30415952]; IRF3 (BIND) [PMID 12808131]; IRS4 (IntAct/BioGRID) [PMID 17314511, 30415952, 35013218]; ISG20L2 (BioGRID) [PMID 35013218, 36424410]; ISOC1 (BioGRID) [PMID 29467282]; ITCH (BioGRID) [PMID 29467282]; ITGAL (IntAct) [PMID 21150319]; ITGB3BP (BIND) [PMID 12808131]; ITPR3 (BIND) [PMID 12808131, 15856024]; IVNS1ABP (BIND) [PMID 12808131]; JARID2 (BIND) [PMID 12808131]; JMJD1C (BioGRID) [PMID 30415952, 36424410]; JRKL (BIND) [PMID 12808131]; JUN (BIND/IntAct/BioGRID) [PMID 15546613, 20232342, 21150319].
MYC interacts with JUNB (BioGRID) [PMID 35013218, 36424410]; JUP (BioGRID) [PMID 29467282, 35013218, 36424410]; KALRN (IntAct) [PMID 21150319]; KANK2 (IntAct) [PMID 21150319]; KANSL1 (IntAct/BioGRID) [PMID 29467282, 35140242]; KANSL2 (IntAct/BioGRID) [PMID 35140242]; KANSL3 (IntAct/BioGRID) [PMID 35140242]; KARS1 (IntAct/BioGRID) [PMID 21150319, 29467282, 35013218, 36424410]; KAT14 (IntAct/BioGRID) [PMID 35140242]; KAT2A (BIND/IntAct/DIP/BioGRID/HPRD) [PMID 10611234, 12660246, 16287840, 17967894, 20691906, 28205554 and 2 more]; KAT2B (IntAct/BioGRID) [PMID 15572685, 35140242]; KAT5 (IntAct/BioGRID/HPRD) [PMID 12776177, 18003922, 20946988, 30415952, 34650217, 35140242 and 1 more]; KAT6A (BioGRID) [PMID 35140242]; KAT7 (BioGRID) [PMID 29467282, 30415952, 36424410]; KAT8 (IntAct/BioGRID) [PMID 35140242]; KATNAL1 (BIND) [PMID 15944709]; KATNAL2 (BioGRID) [PMID 36424410]; KBTBD3 (BioGRID) [PMID 35013218]; KCNG3 (IntAct) [PMID 21150319]; KCNH4 (BIND) [PMID 12808131]; KCNJ2 (BIND) [PMID 12808131]; KCNN2 (BIND) [PMID 12808131]; KCTD2 (BioGRID) [PMID 28060381]; KCTD4 (IntAct) [PMID 27107014]; KDELR2 (BioGRID) [PMID 28205554].
MYC interacts with KDM1A (IntAct/BioGRID) [PMID 23455924, 29467282, 30415952, 32296183, 36424410]; KDM2A (BioGRID) [PMID 29467282, 36424410]; KDM2B (IntAct/BioGRID) [PMID 30415952, 35140242]; KDM3A (BioGRID) [PMID 30415952]; KDM3B (BioGRID) [PMID 30415952]; KDM5A (BIND) [PMID 12808131]; KDM5B (BioGRID) [PMID 22371483]; KDM5C (BIND) [PMID 12808131]; KDR (IntAct) [PMID 35044719]; KEAP1 (BIND) [PMID 12808131]; KHDRBS1 (BioGRID) [PMID 35013218, 36424410]; KHDRBS3 (BioGRID) [PMID 35013218]; KHK (BIND) [PMID 12808131]; KHSRP (BIND/BioGRID) [PMID 12808131, 29467282, 35013218, 36424410]; KIAA0319 (IntAct) [PMID 21150319]; KIAA1217 (BioGRID) [PMID 35013218]; KIAA1671 (BioGRID) [PMID 35013218]; KIAA1958 (BioGRID) [PMID 35013218]; KIDINS220 (IntAct/BioGRID) [PMID 20195357]; KIF11 (BIND/BioGRID) [PMID 12808131, 29467282]; KIF12 (IntAct) [PMID 21150319]; KIF15 (BIND/BioGRID) [PMID 12808131, 35013218]; KIF18A (BioGRID) [PMID 36424410]; KIF18B (BioGRID) [PMID 29467282, 36424410]; KIF20A (BIND/BioGRID) [PMID 12808131, 29467282, 36424410].
MYC interacts with KIF20B (BIND/IntAct/BioGRID) [PMID 12808131, 21150319, 29467282, 36424410]; KIF21A (BioGRID) [PMID 29467282]; KIF22 (BIND/BioGRID) [PMID 12808131, 35013218, 36424410]; KIF23 (BioGRID) [PMID 29467282, 36424410]; KIF25 (IntAct) [PMID 21150319]; KIF2A (BioGRID) [PMID 29467282, 35013218, 36424410]; KIF2C (BioGRID) [PMID 29467282, 36424410]; KIF4A (BioGRID) [PMID 29467282, 36424410]; KIF5B (BioGRID) [PMID 29467282]; KIFC1 (BioGRID) [PMID 36424410]; KIN (BioGRID) [PMID 30415952]; KLF10 (IntAct/BioGRID) [PMID 21150319, 36424410]; KLF16 (BioGRID) [PMID 36424410]; KLF2 (BioGRID) [PMID 33198785]; KLF4 (DIP) [PMID 24048479]; KLF5 (BIND) [PMID 15944709]; KLHDC10 (BioGRID) [PMID 35013218]; KLHL5 (IntAct) [PMID 20195357]; KLRC4 (BioGRID) [PMID 35013218]; KMT2A (IntAct/BioGRID) [PMID 21150319, 30415952, 35140242]; KMT2B (IntAct/BioGRID) [PMID 30415952, 35140242]; KNDC1 (IntAct/BioGRID) [PMID 21150319]; KNL1 (BioGRID) [PMID 30415952, 36424410]; KNOP1 (BioGRID) [PMID 35013218]; KPLCE (BioGRID) [PMID 35013218].
MYC interacts with KPNA1 (BioGRID) [PMID 29467282]; KPNA2 (IntAct/BioGRID) [PMID 17314511, 21988832, 30415952, 35013218, 36424410]; KPNA3 (BIND/BioGRID) [PMID 12808131, 29467282]; KPNA4 (IntAct/BioGRID) [PMID 17314511, 35044719, 37219487]; KPNA5 (BIND/BioGRID) [PMID 10745017, 35013218]; KPNB1 (IntAct/BioGRID) [PMID 10523667, 17314511, 29467282, 36424410]; KPRP (BioGRID) [PMID 35013218, 36424410]; KRI1 (BioGRID) [PMID 36424410]; KRR1 (BioGRID) [PMID 29467282, 35013218, 36424410]; KRT1 (BioGRID) [PMID 35013218]; KRT10 (BioGRID) [PMID 35013218]; KRT14 (BioGRID) [PMID 35013218]; KRT16 (BioGRID) [PMID 35013218]; KRT18 (BioGRID) [PMID 29467282, 35013218, 36424410]; KRT2 (BioGRID) [PMID 29467282, 35013218]; KRT23 (BioGRID) [PMID 35013218]; KRT4 (BioGRID) [PMID 35013218]; KRT5 (BioGRID) [PMID 35013218]; KRT6A (BioGRID) [PMID 35013218]; KRT6B (BIND/BioGRID) [PMID 12857727, 29467282, 36424410]; KRT73 (BioGRID) [PMID 35013218]; KRT77 (BioGRID) [PMID 35013218]; KRT78 (BioGRID) [PMID 35013218]; KRT8 (BIND/BioGRID) [PMID 12857727, 35013218]; KRT9 (BioGRID) [PMID 35013218].
MYC interacts with KTN1 (BioGRID) [PMID 29467282]; L3MBTL1 (BioGRID) [PMID 35013218]; L3MBTL2 (IntAct/BioGRID) [PMID 29467282, 30415952, 35140242]; L3MBTL3 (BioGRID) [PMID 30415952]; LACTB (BioGRID) [PMID 35013218]; LAGE3 (BIND) [PMID 12808131]; LAMA3 (BIND) [PMID 15856024]; LAMA4 (BIND) [PMID 15856024]; LAMP1 (BIND) [PMID 12808131]; LAMP2 (IntAct/BioGRID) [PMID 32814053, 35013218]; LAMTOR4 (BioGRID) [PMID 35013218]; LAMTOR5 (BIND) [PMID 12808131]; LANCL1 (BIND/BioGRID) [PMID 12808131, 29467282]; LAP3 (BioGRID) [PMID 36424410]; LAPTM4A (BIND) [PMID 15780936]; LARP1 (BioGRID) [PMID 35013218]; LARP4 (BioGRID) [PMID 29467282, 35013218]; LARP4B (BioGRID) [PMID 35013218]; LARP7 (BioGRID) [PMID 35013218]; LARS1 (BioGRID) [PMID 29467282]; LAS1L (IntAct/BioGRID) [PMID 17353931, 29467282, 30415952, 36424410]; LASP1 (BioGRID) [PMID 29467282, 36424410]; LATS1 (BIND/IntAct) [PMID 12808131, 20195357]; LATS2 (BioGRID) [PMID 28205554]; LBR (IntAct/BioGRID) [PMID 17353931, 29467282, 36424410].
MYC interacts with LBX2 (IntAct) [PMID 21150319]; LCN12 (IntAct) [PMID 21150319]; LDHA (BIND/BioGRID) [PMID 12808131, 29467282, 32140074]; LDHAL6A (BioGRID) [PMID 35013218]; LDHB (BioGRID) [PMID 29467282]; LDOC1 (IntAct/BioGRID) [PMID 20195357]; LENG8 (BioGRID) [PMID 30415952, 36424410]; LGALS1 (IntAct/BioGRID) [PMID 21150319, 29467282, 35013218, 36424410]; LGALS3 (BioGRID) [PMID 35013218]; LGALS3BP (BioGRID) [PMID 35013218]; LGALS7 (IntAct/BioGRID) [PMID 21150319, 29467282, 36424410]; LGALS7B (IntAct/BioGRID) [PMID 21150319, 29467282, 36424410]; LIG1 (BioGRID) [PMID 36424410]; LIG3 (BioGRID) [PMID 29467282]; LIMA1 (BioGRID) [PMID 35013218]; LIMCH1 (BioGRID) [PMID 35013218]; LIMS1 (BIND/IntAct) [PMID 15780936, 21150319]; LIN28B (BioGRID) [PMID 35013218]; LIN37 (IntAct/BioGRID) [PMID 30415952, 35140242]; LIN52 (BioGRID) [PMID 30415952]; LIN54 (IntAct/BioGRID) [PMID 30415952, 35140242]; LIN7C (BioGRID) [PMID 35013218]; LIN9 (IntAct/BioGRID) [PMID 30415952, 35140242]; LIPA (BIND) [PMID 12808131]; LIPT1 (BIND) [PMID 12808131].
MYC interacts with LLGL1 (BioGRID) [PMID 29467282]; LLPH (BioGRID) [PMID 35013218]; LMNA (IntAct/BioGRID) [PMID 17314511, 21150319, 29467282, 35013218, 36424410]; LMNB1 (BioGRID) [PMID 29467282, 36424410]; LMNB2 (BioGRID) [PMID 29467282, 36424410]; LMO1 (BIND) [PMID 15856024]; LMO7 (BIND/IntAct) [PMID 15944709, 21150319]; LNPEP (BIND) [PMID 12808131]; LONP1 (IntAct/BioGRID) [PMID 17314511, 29467282]; LORICRIN (BioGRID) [PMID 35013218]; LOX (IntAct) [PMID 21150319]; LOXL2 (BioGRID) [PMID 35013218]; LRCH3 (BioGRID) [PMID 35013218]; LRIF1 (BioGRID) [PMID 30415952]; LRP1B (BIND/IntAct) [PMID 15780936, 21150319]; LRPPRC (IntAct/BioGRID) [PMID 17314511, 17353931, 21150319, 29467282, 35013218, 36424410]; LRRC40 (BioGRID) [PMID 29467282]; LRRC47 (BioGRID) [PMID 29467282]; LRRC59 (IntAct/BioGRID) [PMID 20848231, 35013218, 35140242]; LRRFIP2 (BioGRID) [PMID 35013218]; LRSAM1 (BioGRID) [PMID 29467282]; LRWD1 (BioGRID) [PMID 29467282]; LSAMP (BioGRID) [PMID 35013218]; LSG1 (BioGRID) [PMID 29467282, 36424410]; LSM1 (BIND) [PMID 12808131].
MYC interacts with LSM12 (BioGRID) [PMID 35013218]; LSM14A (BioGRID) [PMID 35013218]; LSM14B (BioGRID) [PMID 35013218]; LSM4 (BioGRID) [PMID 35013218]; LSM6 (BioGRID) [PMID 35013218]; LSM7 (BioGRID) [PMID 35013218]; LSM8 (BIND/BioGRID) [PMID 12808131, 35013218]; LSP1 (BIND) [PMID 12808131]; LSR (BIND) [PMID 12808131]; LTA4H (BIND) [PMID 12808131]; LTF (BioGRID) [PMID 29467282]; LTN1 (BioGRID) [PMID 29467282]; LTV1 (BioGRID) [PMID 29467282]; LUC7L2 (BioGRID) [PMID 36424410]; LUC7L3 (BioGRID) [PMID 36424410]; LUZP1 (IntAct/BioGRID) [PMID 21150319, 29467282, 35013218]; LY86 (BIND) [PMID 12808131]; LYAR (BioGRID) [PMID 29467282, 35013218, 36424410]; LYN (BioGRID) [PMID 35013218]; LYST (BioGRID) [PMID 35013218]; LYZ (BioGRID) [PMID 29467282]; LZTFL1 (BIND) [PMID 12808131]; LZTR1 (BIND) [PMID 12808131]; M6PR (BIND) [PMID 12808131]; MACF1 (BioGRID) [PMID 29467282, 35013218].
MYC interacts with MACROH2A1 (BIND/BioGRID) [PMID 12808131, 29467282, 35013218, 36424410]; MACROH2A2 (BioGRID) [PMID 29467282, 35013218]; MAD2L1 (BIND) [PMID 12808131]; MADD (BIND) [PMID 12808131]; MAEA (BIND) [PMID 12808131]; MAFF (BIND/BioGRID) [PMID 12808131, 35013218, 36424410]; MAFK (BioGRID) [PMID 32140074]; MAGEA1 (BioGRID) [PMID 29467282, 36424410]; MAGEA4 (BioGRID) [PMID 29467282, 36424410]; MAGEB10 (IntAct) [PMID 21150319]; MAGEB2 (BioGRID) [PMID 35013218, 36424410]; MAGED1 (BioGRID) [PMID 30415952]; MAGED2 (IntAct/BioGRID) [PMID 17353931, 29467282]; MAGEF1 (BIND) [PMID 12808131]; MAGI1 (IntAct) [PMID 21150319]; MAGI3 (BioGRID) [PMID 35864508]; MAGOH (BIND/BioGRID) [PMID 12808131, 35013218]; MAK16 (BioGRID) [PMID 36424410]; MALSU1 (BioGRID) [PMID 35013218]; MAML1 (BioGRID) [PMID 30415952]; MAN2A1 (BIND) [PMID 12808131]; MANF (BIND) [PMID 12808131]; MANSC1 (BioGRID) [PMID 35013218]; MAP1A (IntAct) [PMID 21150319]; MAP1B (BioGRID) [PMID 29467282].
MYC interacts with MAP1LC3A (BioGRID) [PMID 35013218]; MAP2K1 (IntAct/BioGRID/HPRD) [PMID 7957875, 26496610]; MAP2K3 (BioGRID) [PMID 28205554, 28628118, 29467282, 35013218]; MAP2K5 (BIND/BioGRID) [PMID 12808131, 28205554]; MAP2K7 (BIND) [PMID 12808131]; MAP3K1 (BIND/IntAct) [PMID 15944709, 21150319]; MAP3K20 (BIND/IntAct/BioGRID) [PMID 12808131, 26496610, 29467282]; MAP3K4 (BIND) [PMID 12808131]; MAP3K5 (BIND/IntAct) [PMID 12808131, 21150319]; MAP3K7 (BIND/IntAct) [PMID 15856024, 21150319]; MAP4 (BioGRID) [PMID 29467282, 35013218]; MAP4K3 (BioGRID) [PMID 29467282]; MAP4K5 (BIND/BioGRID) [PMID 12808131, 29467282]; MAP7 (BioGRID) [PMID 35013218]; MAP7D1 (IntAct/BioGRID) [PMID 17353931, 21150319, 29467282]; MAPK1 (BioGRID) [PMID 7957875, 15210690, 29467282, 31638140]; MAPK14 (BioGRID) [PMID 28205554]; MAPK3 (BIND/BioGRID/HPRD) [PMID 9155018, 15210690]; MAPK7 (BIND/HPRD) [PMID 9461566, 12808131]; MAPK8 (BioGRID/HPRD) [PMID 10551811]; MAPKAP1 (IntAct) [PMID 17314511]; MAPRE1 (BIND) [PMID 12808131]; MAPRE2 (BIND/BioGRID) [PMID 12808131, 29467282]; MAPT (BIND) [PMID 12808131]; MARCHF5 (BioGRID) [PMID 35013218].
MYC interacts with MARCKS (BioGRID) [PMID 35013218]; MARCKSL1 (BioGRID) [PMID 35013218]; MARK1 (BioGRID) [PMID 35013218]; MARK2 (BioGRID) [PMID 35013218]; MARS1 (BIND/IntAct/BioGRID) [PMID 12808131, 12857727, 17314511, 17353931, 29467282, 36424410]; MAST4 (IntAct) [PMID 21150319]; MAT2A (BIND/BioGRID) [PMID 12808131, 29467282]; MAT2B (BIND) [PMID 12808131]; MATN4 (IntAct) [PMID 21150319]; MATR3 (IntAct/BioGRID) [PMID 17353931, 29467282, 35013218, 36424410]; MAX (BIND/IntAct/DIP/BioGRID/HPRD) [PMID 2006410, 8224841, 8266081, 9184233, 9528857, 9680483 and 63 more]; MAZ (BioGRID) [PMID 35013218, 36424410]; MBD1 (BioGRID) [PMID 26980696]; MBD2 (BioGRID) [PMID 36424410]; MBD3 (IntAct/DIP/BioGRID) [PMID 24048479, 30415952]; MBD4 (BIND/BioGRID) [PMID 12808131, 30415952]; MBIP (IntAct/BioGRID) [PMID 27107014, 30415952, 35140242]; MBNL1 (BIND) [PMID 12808131]; MBNL2 (BioGRID) [PMID 35013218]; MBOAT7 (BioGRID) [PMID 29467282]; MBTD1 (IntAct/BioGRID) [PMID 30415952, 35140242]; MCAT (IntAct/BioGRID) [PMID 26496610]; MCCC1 (BioGRID) [PMID 29467282, 36424410]; MCCC2 (BIND/BioGRID) [PMID 12808131, 29467282, 36424410]; MCF2L (BIND) [PMID 15944709].
MYC interacts with MCF2L2 (IntAct) [PMID 21150319]; MCM10 (BioGRID) [PMID 29467282, 30415952, 36424410]; MCM2 (BioGRID) [PMID 29467282, 36424410]; MCM3 (BIND/IntAct/BioGRID) [PMID 12808131, 17353931, 29467282, 36424410]; MCM3AP (BioGRID) [PMID 29467282]; MCM4 (IntAct/BioGRID) [PMID 21150319, 29467282, 30415952, 36424410]; MCM5 (BIND/BioGRID) [PMID 12808131, 29467282, 36424410]; MCM6 (BioGRID) [PMID 29467282, 30415952, 36424410]; MCM7 (IntAct/BioGRID) [PMID 17314511, 17353931, 29467282, 30415952, 36424410]; MCMBP (BioGRID) [PMID 36424410]; MCRIP1 (BioGRID) [PMID 35013218]; MCRS1 (IntAct/BioGRID) [PMID 35140242]; MCTP2 (IntAct) [PMID 21150319]; MCU (IntAct/BioGRID) [PMID 26496610]; MDC1 (BioGRID) [PMID 29467282, 36424410]; MDFI (BIND) [PMID 15856024]; MDH1 (BIND) [PMID 12808131]; MDK (BioGRID) [PMID 35013218]; MDM2 (BIND/BioGRID) [PMID 12857727, 28205554]; MDM4 (BIND) [PMID 12808131]; MDN1 (IntAct/BioGRID) [PMID 17353931, 29467282, 36424410]; ME1 (BIND) [PMID 15856024]; MEAF6 (IntAct/BioGRID) [PMID 35140242]; MECP2 (BioGRID) [PMID 35013218]; MED1 (BioGRID) [PMID 17967894].
MYC interacts with MED10 (IntAct/BioGRID) [PMID 35140242]; MED12 (BioGRID) [PMID 29467282]; MED12L (IntAct) [PMID 21150319]; MED16 (BioGRID) [PMID 17967894]; MED17 (BIND/IntAct/BioGRID) [PMID 12808131, 35140242]; MED20 (BIND) [PMID 12808131]; MED24 (IntAct/BioGRID) [PMID 35140242]; MED27 (BioGRID) [PMID 30415952]; MED30 (BioGRID) [PMID 30415952]; MED8 (IntAct/BioGRID) [PMID 35140242]; MEF2C (BioGRID) [PMID 32140074]; MEIS1 (BIND) [PMID 15780936]; MELK (BioGRID) [PMID 29467282]; MEMO1 (BioGRID) [PMID 29467282]; MEN1 (BIND/BioGRID) [PMID 15856024, 19818711]; MEPCE (BioGRID) [PMID 36424410]; MET (BioGRID) [PMID 28205554]; METAP1 (BioGRID) [PMID 36424410]; METAP2 (BIND/BioGRID) [PMID 12857727, 29467282]; METTL1 (BIND) [PMID 12808131]; METTL13 (BIND/IntAct/BioGRID) [PMID 12808131, 17353931, 29467282]; METTL3 (IntAct/BioGRID) [PMID 26496610]; MEX3D (BioGRID) [PMID 35013218]; MFAP1 (BIND/BioGRID) [PMID 12808131, 29467282, 30415952, 35013218]; MFGE8 (IntAct/BioGRID) [PMID 21150319, 35013218].
MYC interacts with MFHAS1 (IntAct) [PMID 21150319]; MFNG (BIND) [PMID 12808131]; MGA (IntAct/BioGRID) [PMID 29467282, 30415952, 35140242]; MGAT2 (BIND) [PMID 12808131]; MIB1 (IntAct/BioGRID) [PMID 21150319, 29467282]; MICAL2 (BioGRID) [PMID 29467282]; MICALL2 (IntAct/BioGRID) [PMID 21150319]; MID1IP1 (IntAct/BioGRID) [PMID 35140242]; MIDEAS (IntAct/BioGRID) [PMID 21150319, 29467282, 36424410]; MIF (BioGRID) [PMID 29467282, 36424410]; MIF4GD (IntAct) [PMID 23804756]; MIPEP (IntAct/BioGRID) [PMID 21150319]; MIR17HG (BIND) [PMID 15944709]; MIS18A (BioGRID) [PMID 36424410]; MIS18BP1 (BioGRID) [PMID 29467282, 30415952]; MKI67 (BioGRID) [PMID 29467282, 36424410]; MKLN1 (BIND/IntAct/BioGRID) [PMID 12808131, 17353931]; MKNK1 (BIND) [PMID 12808131]; MKRN1 (BIND/BioGRID) [PMID 12808131, 35013218]; MKRN2 (BioGRID) [PMID 32460013]; MLH1 (BIND/BioGRID/HPRD) [PMID 12584560, 29467282]; MLH3 (IntAct/BioGRID) [PMID 21150319]; MLX (BIND) [PMID 12808131]; MMP1 (BIND) [PMID 15856024]; MMP14 (BioGRID) [PMID 29467282].
MYC interacts with MMP15 (BIND) [PMID 12808131]; MMP8 (BIND) [PMID 12808131]; MMS19 (IntAct/BioGRID) [PMID 17314511, 17353931, 29467282]; MNAT1 (BioGRID) [PMID 30415952]; MNT (BioGRID) [PMID 18271930]; MOCS2 (BIND) [PMID 12808131]; MOCS3 (BIND) [PMID 12808131]; MOGS (IntAct/BioGRID) [PMID 17314511]; MOK (HPRD) [PMID 10421840]; MORF4L1 (IntAct/BioGRID) [PMID 30415952, 35140242, 36424410]; MORF4L2 (IntAct/BioGRID) [PMID 35013218, 35140242]; MOS (BioGRID) [PMID 30415952]; MOV10 (BioGRID) [PMID 29467282, 35013218]; MPC1 (BIND) [PMID 12808131]; MPG (BioGRID) [PMID 29467282]; MPHOSPH10 (BioGRID) [PMID 35013218, 36424410]; MPHOSPH6 (BIND) [PMID 12808131]; MPHOSPH8 (BioGRID) [PMID 36424410]; MPO (BioGRID) [PMID 29467282]; MPRIP (BioGRID) [PMID 29467282, 35013218]; MPV17 (BIND) [PMID 15780936]; MRE11 (BioGRID) [PMID 29467282]; MRFAP1 (BioGRID) [PMID 36424410]; MRGBP (IntAct/BioGRID) [PMID 21150319, 35140242, 36424410]; MRM3 (BioGRID) [PMID 35013218].
MYC interacts with MRPL1 (BioGRID) [PMID 35013218]; MRPL10 (BioGRID) [PMID 35013218]; MRPL11 (BioGRID) [PMID 35013218]; MRPL12 (BioGRID) [PMID 35013218]; MRPL13 (BioGRID) [PMID 35013218]; MRPL14 (IntAct/BioGRID) [PMID 21150319, 29467282, 35013218]; MRPL15 (BioGRID) [PMID 35013218]; MRPL16 (BioGRID) [PMID 35013218]; MRPL17 (BioGRID) [PMID 35013218]; MRPL18 (BioGRID) [PMID 35013218]; MRPL19 (BioGRID) [PMID 35013218]; MRPL2 (BioGRID) [PMID 35013218]; MRPL20 (BioGRID) [PMID 35013218]; MRPL21 (BioGRID) [PMID 35013218]; MRPL22 (BioGRID) [PMID 29467282, 35013218]; MRPL23 (BIND/BioGRID) [PMID 15856024, 35013218]; MRPL24 (BioGRID) [PMID 35013218]; MRPL27 (BioGRID) [PMID 35013218]; MRPL28 (BioGRID) [PMID 35013218]; MRPL3 (BioGRID) [PMID 35013218]; MRPL30 (BioGRID) [PMID 35013218]; MRPL32 (BioGRID) [PMID 35013218]; MRPL33 (BioGRID) [PMID 35013218]; MRPL34 (BioGRID) [PMID 35013218]; MRPL35 (BioGRID) [PMID 35013218].
MYC interacts with MRPL36 (BioGRID) [PMID 35013218]; MRPL39 (BioGRID) [PMID 35013218]; MRPL4 (BioGRID) [PMID 35013218, 36424410]; MRPL40 (BIND/BioGRID) [PMID 12808131, 35013218]; MRPL41 (BioGRID) [PMID 35013218]; MRPL42 (BioGRID) [PMID 35013218]; MRPL43 (BioGRID) [PMID 35013218, 36424410]; MRPL44 (BioGRID) [PMID 35013218]; MRPL46 (BioGRID) [PMID 35013218]; MRPL47 (BioGRID) [PMID 35013218]; MRPL49 (BioGRID) [PMID 29467282, 35013218]; MRPL50 (BioGRID) [PMID 35013218]; MRPL51 (BioGRID) [PMID 35013218, 36424410]; MRPL52 (BioGRID) [PMID 35013218]; MRPL53 (IntAct/BioGRID) [PMID 21150319, 35013218]; MRPL54 (BioGRID) [PMID 35013218]; MRPL55 (BioGRID) [PMID 35013218]; MRPL57 (BioGRID) [PMID 35013218]; MRPL58 (BioGRID) [PMID 35013218]; MRPL9 (BioGRID) [PMID 35013218]; MRPS10 (BioGRID) [PMID 35013218]; MRPS11 (BioGRID) [PMID 35013218, 36424410]; MRPS12 (BioGRID) [PMID 35013218]; MRPS14 (BioGRID) [PMID 35013218, 36424410]; MRPS15 (BioGRID) [PMID 29467282, 35013218].
MYC interacts with MRPS16 (BioGRID) [PMID 35013218]; MRPS17 (BioGRID) [PMID 35013218]; MRPS18A (BioGRID) [PMID 35013218]; MRPS18B (BioGRID) [PMID 35013218]; MRPS18C (BioGRID) [PMID 35013218]; MRPS2 (BioGRID) [PMID 35013218]; MRPS21 (BioGRID) [PMID 35013218]; MRPS22 (IntAct/BioGRID) [PMID 17314511, 35013218]; MRPS23 (BioGRID) [PMID 29467282, 35013218]; MRPS24 (BioGRID) [PMID 35013218]; MRPS25 (BioGRID) [PMID 35013218]; MRPS26 (BioGRID) [PMID 35013218]; MRPS27 (BioGRID) [PMID 35013218]; MRPS28 (BioGRID) [PMID 29467282, 35013218]; MRPS31 (BioGRID) [PMID 35013218, 36424410]; MRPS33 (BioGRID) [PMID 35013218]; MRPS34 (IntAct/BioGRID) [PMID 17314511, 35013218]; MRPS35 (BIND/BioGRID) [PMID 12808131, 35013218]; MRPS5 (BioGRID) [PMID 35013218, 36424410]; MRPS6 (BioGRID) [PMID 35013218]; MRPS7 (BioGRID) [PMID 29467282, 35013218]; MRPS9 (BioGRID) [PMID 35013218, 36424410]; MRTFA (IntAct) [PMID 21150319]; MRTO4 (BIND/BioGRID) [PMID 12808131, 29467282, 35013218, 36424410]; MSH2 (BIND/IntAct/BioGRID) [PMID 12584560, 12808131, 15780936, 17314511, 28205554, 29467282 and 2 more].
MYC interacts with MSH3 (IntAct/BioGRID) [PMID 17314511, 29467282]; MSH6 (BIND/IntAct/BioGRID) [PMID 15780936, 17314511, 17353931, 29467282, 36424410]; MSN (BioGRID) [PMID 29467282]; MST1R (BIND) [PMID 12808131]; MSX2 (BIND) [PMID 15944709]; MT-CO2 (BioGRID) [PMID 29467282, 36424410]; MT2A (BIND) [PMID 12808131]; MT3 (BIND) [PMID 12808131]; MTA1 (BioGRID) [PMID 30415952]; MTA2 (BioGRID) [PMID 29467282, 36424410]; MTDH (BioGRID) [PMID 35013218]; MTERF3 (BioGRID) [PMID 35013218]; MTF2 (BIND) [PMID 12808131]; MTHFD1 (BIND/BioGRID) [PMID 12808131, 29467282, 36424410]; MTHFD1L (IntAct/BioGRID) [PMID 17353931, 29467282, 36424410]; MTHFD2 (BioGRID) [PMID 35013218]; MTHFS (BioGRID) [PMID 29467282]; MTO1 (BIND) [PMID 15856024]; MTOR (BIND) [PMID 12808131]; MTPAP (BioGRID) [PMID 29467282]; MTREX (BioGRID) [PMID 29467282, 30415952, 35013218, 36424410]; MTRF1 (IntAct) [PMID 21150319]; MTTP (BIND) [PMID 12808131]; MTUS1 (BIND) [PMID 15856024]; MUC19 (BioGRID) [PMID 30415952].
MYC interacts with MUC3A (IntAct) [PMID 21150319]; MUC5AC (IntAct) [PMID 21150319]; MVP (BioGRID) [PMID 29467282]; MX1 (IntAct) [PMID 27107014]; MXD1 (BioGRID/HPRD) [PMID 11602341, 32140074]; MXD4 (BioGRID) [PMID 32140074]; MXI1 (BioGRID/HPRD) [PMID 7565735, 32140074]; MYADM (BioGRID) [PMID 35013218]; MYBBP1A (BIND/IntAct/BioGRID) [PMID 12808131, 17314511, 17353931, 29467282, 30415952, 35013218 and 1 more]; MYBL2 (IntAct/BioGRID) [PMID 30415952, 35140242]; MYCBP (BIND/IntAct/BioGRID/HPRD) [PMID 9797456, 12223483, 12808131, 32140074, 35013218]; MYCBP2 (BIND/DIP/BioGRID/HPRD) [PMID 9689053, 15944709, 26517351, 29467282]; MYCN (IntAct/BioGRID) [PMID 25609649, 36708875]; MYEF2 (BioGRID) [PMID 29467282]; MYH10 (BioGRID) [PMID 29467282, 35013218, 36424410]; MYH11 (BioGRID) [PMID 35013218]; MYH14 (BioGRID) [PMID 29467282, 35013218]; MYH15 (BioGRID) [PMID 35013218]; MYH9 (BioGRID) [PMID 29467282, 35013218, 35296779, 36424410]; MYL12A (BioGRID) [PMID 36424410]; MYL12B (BioGRID) [PMID 35013218]; MYL3 (BioGRID) [PMID 35013218]; MYL6 (BioGRID) [PMID 35013218, 36424410]; MYL6B (BioGRID) [PMID 35013218]; MYL9 (BioGRID/HPRD) [PMID 12391307, 35013218].